Organism: Homo sapiens
Source: Human Phenotype Ontology gene annotations

Genes with this phenotype in their diseases (2):
- ALAD (aminolevulinate dehydratase): Porphyria due to ALA dehydratase deficiency (ORPHA:100924, frequent)
- CPOX (coproporphyrinogen oxidase): hereditary coproporphyria (OMIM:121300, 4/4)

Phenotype: Increased fecal coproporphyrin 3
Abnormally high concentration of coproporphyrin 3 in feces
Identifier: HP:0033010
Synonyms: Elevated faecal coproporphyrin 3; Elevated fecal coproporphyrin 3; Elevated stool coproporphyrin 3; High faecal coproporphyrin 3; High fecal coproporphyrin 3; High stool coproporphyrin 3
Parent terms: is a Increased fecal porphyrin
